Gene list: 12586635-Figure1ab
Species: Homo sapiens
Database: Harmonizome dataset GeneSigDB Published Gene Signatures
Study: PMID:12586635
Link: http://genesigdb.org/genesigdb/signaturedetail.jsp?signatureId=12586635-Figure1ab
Set type: PubMedID
Association: gene-PubMedID associations by PubMedID of publication reporting gene signature
Measurement: association by data aggregation

Genes (7):
CCL3 STAT1 POU2F2 FMOD BLK HSPB1 MT2A
